# Tef (thyrotroph embryonic factor)

Organism: Mus musculus
Source: DoRothEA, low-confidence levels D and E
Confidence scale: A (highest, curated) to E (lowest, predicted from motifs or co-expression)

Confidence E, positive mode of regulation (464):
5430401F13Rik 6430571L13Rik Aasdhppt Abca8b Abhd11 Acot11 Acox2 Acta1 Adamts9 Adamtsl2 Adar Adgrg4 Adgrl1 Adhfe1 Agmo Ago1 Agtr1a Agtr1b Ahctf1 Ahdc1 Aifm2 Akr1d1 Aktip Alb Aldh1a1
Aldh1a7 Alkbh8 Amd1 Amd2 Amotl2 Angptl1 Ankrd33b Anks1b Ap4s1 Apba3 Apc2 Arhgap35 Arl13a Asb8 Aspa Atf6 Atp1b3 Atp23 B3galt4 B4gat1 BC055324 Bcl7a Bicral Birc6 Bmal1
Bmpr1b Brwd1 Bspry Btbd8 Btbd9 Bzw2 C1qtnf3 Calcr Camkk1 Camkv Camta1 Cavin2 Cbx7 Ccdc126 Ccdc171 Ccdc178 Ccdc30 Ccdc47 Ccdc82 Ccpg1 Cdh13 Celf1 Chd1l Chi3l1 Ciart
Cipc Cldn6 Cnksr2 Cnot10 Cnst Col12a1 Col8a1 Commd1 Commd1b Cplx4 Cpne3 Cry2 Cryba4 Csnk1g1 Ctdsp2 Ctdspl Ctnna2 Ctps1 Cxcl17 Cyb561a3 Cyfip2 Cyp2a12 Cyp2a22 Cyp3a11 Cyp3a13
Cyp3a16 Cyp3a25 Cyp3a41a Cyp3a41b Cyp3a44 Cyp3a57 Cyp3a59 D430041D05Rik Dbp Dclk2 Ddx42 Dennd11 Dennd2d Dgcr2 Dhx37 Dio2 Dlx3 Dmtn Dnah17 Dnajc21 Dnajc9 Dok4 Dpm1 Dse Ear1
Ear10 Ear14 Ear2 Ear6 Edem2 Eef1e1 Eef2 Eef2k Ehd1 Eif3j1 Eif3j2 Eif5a Eml5 Emsy Ep300 Epb41l1 Epdr1 Ergic1 Esr1 F11 Fam117a Fam149a Fam227b Fam229b Fam76a
Fbxo15 Fbxo3 Fbxw4 Fbxw7 Fcer1g Folh1 Fosl1 Foxj3 Foxl2 Fxyd6 Glrb Gnl2 Gnpnat1 Golga5 Golgb1 Gtf2ird2 Gusb H13 H2-Ab1 H2ac25 Hectd2 Hemgn Hif1a Hlf Hmgb4
Hmgcr Hnrnpa3 Homer1 Homer2 Hps4 Hps6 Hspd1 Hyou1 Ifi204 Ifi205 Ifi211 Il1rl2 Ilf2 Ip6k1 Iqcn Iqsec1 Irf2bp1 Itgam Iyd Jam2 Jdp2 Jmjd1c Kank2 Kbtbd6 Kbtbd7
Kcnmb2 Kdm3b Kif3a Klhdc4 Klhdc9 Klhl21 Kmt2e Kpna2 Ldb1 Ldhd Lgalsl Lgsn Lmnb1 Lonrf1 Lrrc59 Lsm12 Ltv1 Lxn Lyst Macf1 Magoh Malrd1 Map3k7 Mapk10 Marchf7
Mast2 Mcl1 Mcm5 Mcmbp Mctp1 Mettl1 Mff Mia2 Mief2 Mms19 Mndal Mocs3 Mpdz Mphosph6 Mro Mrpl45 Mrpl54 Mrps5 Mta3 Mvb12b Mybphl Myh6 Myh7 Naa60 Nampt
Nav2 Ndrg2 Ndst3 Ndufb3 Neu1 Nf1 Nfil3 Nfix Ngef Nif3l1 Ninj2 Nkain2 Nlrc4 Nmnat3 Noct Npas2 Nppb Npvf Nr1d1 Nr1d2 Nr3c1 Nrap Nrep Nrg3 Nrip1
Nudcd3 Numa1 Nxph3 Nynrin Or10ag2 Or10ag54 Or10ag55 Or10ag56 Or10ag57 Or10g7 Or10g9 Or10g9b Or13c9 Or2f1 Or2f1b Or2f2 Or5ak23 Or5ak24 Or5ak25 Or5m3 Or5m3b Oscp1 Otor Oxr1 Patj
Pdk2 Pdlim5 Per1 Per2 Per3 Pfdn2 Phactr3 Phf20l1 Pik3c2a Pip4k2b Pkd1l2 Plcd3 Plcxd2 Plekhb2 Plekhj1 Plxnc1 Pmm1 Pnp Pnp2 Poli Polr3d Ppard Ppfibp1 Ppig Ppl
Ppm1l Ppp1cc Ppp2r1b Ppp6c Prex2 Prnp Procr Prr12 Prr5l Prx Ptx3 Pum3 Pvr Pwp2 Pxmp4 Qrfpr Qrfprl Rab5b Rabggtb Radil Ralgds Ran Rangap1 Rb1cc1 Rbfox1
Rcan2 Reck Rev1 Rfx3 Rgs18 Riok3 Rnase2a Rnase2b Rpl23 Rpl3 Ruvbl1 Sall2 Sap30l Sbno2 Sdhaf1 Sec14l3 Sec16b Sec62 Serp1 Setd5 Sf3a2 Sgf29 Sh3gl2 Sirt3 Slc12a3
Slc16a12 Slc16a3 Slc17a2 Slc23a1 Slc24a1 Slc24a5 Slc25a42 Slc36a1 Slc4a4 Slitrk1 Snapc1 Snapc1l Snrpd1 Snx29 Sort1 Sp5 Spata7 Srsf11 Stk17b Styk1 Sumo2 Syne2 Syt9 Tbccd1 Tead4
Tfdp2 Thra Tjp2 Tm4sf4 Tm6sf1 Tmem185a Tmem19 Tmem80 Tmem94 Tmod3 Tnc Tnrc6a Tnrc6c Tns4 Tob2 Tom1l2 Tph2 Tprg1l Trak1 Trdn Trpc4 Ttc21b Txndc15 Uap1 Uba6
Ubash3b Ubr4 Ugt2a2 Vamp2 Vim Vipr1 Vma22 Vmp1 Vnn1 Vps11 Vps39 Vsig10 Vwa3a Wasf2 Wdr4 Wdr74 Wdr81 Wee1 Wrn Wwp1 Yars1 Yipf7 Zbtb14 Zbtb4 Zbtb44
Zc3h13 Zcchc2 Zdhhc14 Zer1 Zfhx4 Zfp319 Zfp362 Zfp449 Zfp451 Zfp654 Zfp704 Zfp740 Zfr Zfyve21
